GAK (cyclin G associated kinase)
Homo sapiens, KEA3, prePPI library

Content: binding partners predicted by PrePPI

Interacting proteins (298):
AAK1, ABL1, ACTRT1, ACVR1, ACVR1C, AFAP1, AKT1, AKT2, ALK, ANKRD52, AP1M1, AP1M2, AP2A1, AP2A2, AP2B1, AP2M1, APP, AR, ARAF, ATM, ATP13A2, AURKA, AXIN1, BAG5, BMP2K,
BMX, BRAF, BTK, CALML3, CAMK2A, CAMK2D, CAMK2G, CAMKK1, CAMKK2, CAPZB, CCNA2, CCNB1, CCND1, CCND2, CCND3, CCNE1, CCNG1, CCNT1, CD8A, CDC42BPB, CDK1, CDK10, CDK11A, CDK11B, CDK19,
CDK2, CDK3, CDK4, CDK5, CDK5R1, CDK7, CDK9, CEP162, CHEK1, CHMP4A, CLINT1, CLTA, CLTB, CLTC, CLTCL1, CPM, CPSF7, CREBBP, CSK, CSNK1A1, CSNK1A1L, CSNK1D, CSNK1E, CSNK1G2, CSNK2A1,
CSNK2A2, CSNK2A3, CUL4A, DAB2, DAPK1, DAPK3, DBN1, DBNL, DCLK1, DENND1A, DMPK, DMWD, DNM2, DYRK2, DYRK3, EDRF1, EGFR, EIF2AK2, EIF2AK3, EP300, EPHB2, EPS15, ERBB2, ERN2, EZR,
FEM1B, FGFR1, FYN, GAK, GOLGB1, GRB2, GRK2, GRK4, GRK5, GRK6, GSK3A, GSK3B, GTSE1, HDAC1, HGS, HIP1, HIP1R, HIPK2, HIPK3, HSP90AA1, HSPA8, IGSF8, IKBKB, IKBKE, ILK,
INF2, INPPL1, INSR, INTS1, IRAK1, IRAK2, ITK, JAK1, JAK2, JAK3, KALRN, KIDINS220, KIF3A, KSR1, LATS1, LGR4, LILRB1, LIMA1, LIMK1, LRRK1, LRRK2, LYN, MADD, MAP2K2, MAP2K3,
MAP2K7, MAP3K1, MAP3K11, MAP3K12, MAP3K3, MAP3K4, MAP3K5, MAP3K6, MAP3K8, MAP4K1, MAP4K2, MAP4K5, MAPK11, MAPK12, MAPK14, MAPK3, MAPK7, MAPK8IP3, MAPKAPK2, MAPKAPK3, MAPKAPK5, MARK2, MARK3, MARK4, MAST1,
MAST3, MAST4, MIB2, MINK1, MISP, MKNK1, MKNK2, MMS19, MSN, MYO1C, MYO6, NEK8, NEK9, NFKBIB, NLK, NOTCH1, NRBP2, NTRK1, NUMB, OXSR1, PAK1, PAK2, PAK4, PAK6, PARP10,
PDPK1, PHGDH, PHKG2, PICALM, PIK3C2A, PILRB, PIM3, PKM, PKN1, PLK1, PLK3, PLXNA3, POLR2A, PPM1B, PPP1R16A, PRKAA1, PRKACA, PRKACB, PRKCA, PRKCB, PRKCD, PRKCE, PRKCH, PRKCI, PRKCQ,
PRKCZ, PRKD2, PSKH1, PSMA5, PTEN, PTK2, PTK2B, PTPN23, PUS7L, RAF1, RBM14, RIPK3, ROCK1, RPS6KA1, RPS6KA2, RPS6KA3, RPS6KA4, RPS6KA5, RPS6KB1, RPS6KB2, SACK1B, SACK1H, SCYL3, SEC13, SEC16A,
SEC24C, SFN, SGK1, SHC1, SIK3, SMAD3, SMARCA4, SMG5, SP1, SPTAN1, SRC, STAMBP, STAMBPL1, STAT1, STAT3, STK11, STK17B, STK24, STK25, STK3, STK36, STK38, STK4, STON2, SYK,
SYNPO, TAOK2, TNIK, TNK1, TNK2, TRAF2, TRIB3, TRIM28, TSC2, TYK2, ULK1, ULK2, USO1, VARS1, VCP, WNK1, XPR1, YWHAB, YWHAE, YWHAG, YWHAQ, YWHAZ, ZNF106
